Phenotype: wavy neural tube
Species: Mus musculus
Database: Mouse Genome Informatics, Mammalian Phenotype annotations of single-gene genotypes
Description: undulations in the embryonic neural tube
Identifier: MP:0000930
Parent terms: is a abnormal neural tube morphology

Genes whose perturbation gives this phenotype (34):
- Ep400 (E1A binding protein p400): Ep400<tm1Fuku>/Ep400<tm1Fuku> PMID:17535249
- Pdgfra (platelet derived growth factor receptor, alpha polypeptide): Pdgfra<tm2Sor>/Pdgfra<tm2Sor> PMID:9226440; Pdgfra<tm1Sor>/Pdgfra<tm1Sor> PMID:9226440
- Pten (phosphatase and tensin homolog): Pten<tm1.1Hwu>/Pten<tm1.1Hwu> PMID:16818619
- Rapgef2 (Rap guanine nucleotide exchange factor (GEF) 2): Rapgef2<tm1.1Tkat>/Rapgef2<tm1.1Tkat> PMID:17826737
- Enpp2 (ectonucleotide pyrophosphatase/phosphodiesterase 2): Enpp2<tm1.1Whm>/Enpp2<tm1.1Whm> PMID:16782887
- Mthfd1l (methylenetetrahydrofolate dehydrogenase (NADP+ dependent) 1-like): Mthfd1l<tm1b(EUCOMM)Wtsi>/Mthfd1l<tm1b(EUCOMM)Wtsi> PMID:23267094
- Ift88 (intraflagellar transport 88): Ift88<tm1Rpw>/Ift88<tm1Rpw> PMID:10804177
- Trp53bp2 (transformation related protein 53 binding protein 2): Trp53bp2<tm1Xlu>/Trp53bp2<tm1Xlu> PMID:27447114
- Arid3b (AT-rich interaction domain 3B): Arid3b<tm1Take>/Arid3b<tm1Take> PMID:16530748
- Nog (noggin): Nog<tm1Amc>/Nog<tm1Amc> PMID:16712836
- Hgs (HGF-regulated tyrosine kinase substrate): Hgs<tm1Sor>/Hgs<tm1Sor> PMID:10364163
- Csk (c-src tyrosine kinase): Csk<tm1Sor>/Csk<tm1Sor> PMID:7685657
- Slc25a19 (solute carrier family 25 (mitochondrial thiamine pyrophosphate carrier), member 19): Slc25a19<tm1Mjl>/Slc25a19<tm1Mjl> PMID:17035501
- Ago2 (argonaute RISC catalytic subunit 2): Ago2<tm1Ghan>/Ago2<tm1Ghan> PMID:15284456
- Rpl38 (ribosomal protein L38): Rpl38<Ts>/Rpl38<+>
- Shroom3 (shroom family member 3): Shroom3<Gt(ROSA53)Sor>/Shroom3<Gt(ROSA53)Sor> PMID:10589677
- Mdfi (MyoD family inhibitor): Mdfi<tm1Krt>/Mdfi<tm1Krt> PMID:9799236
- Qki (quaking, KH domain containing RNA binding): Qki<tm1Imeg>/Qki<tm1Imeg> PMID:14706070
- Gli3 (GLI-Kruppel family member GLI3): Gli3<Xt>/Gli3<Xt> PMID:6049666
- Cfl1 (cofilin 1, non-muscle): Cfl1<tm1.2Wit>/Cfl1<tm1.2Wit> PMID:23406901; Cfl1<c5>/Cfl1<c5> PMID:23406901
- Ddx11 (DEAD/H box helicase 11): Ddx11<cetus>/Ddx11<cetus> PMID:22678773
- Xbp1 (X-box binding protein 1): Xbp1<tm1Nogu>/Xbp1<tm1Nogu> PMID:10425189
- Sowahb (sosondowah ankyrin repeat domain family member B): Sowahb<m1Tc>/Sowahb<m1Tc> PMID:22384391
- Kif3a (kinesin family member 3A): Kif3a<tm1Noh>/Kif3a<tm1Noh> PMID:10330409
- Vcl (vinculin): Vcl<tm1Eda>/Vcl<tm1Eda> PMID:9486805
- Mthfd1 (methylenetetrahydrofolate dehydrogenase (NADP+ dependent), methenyltetrahydrofolate cyclohydrolase, formyltetrahydrofolate synthase): Mthfd1<tm1.1Rzn>/Mthfd1<tm1.1Rzn> PMID:23704330
- Wasl (WASP like actin nucleation promoting factor): Wasl<tm1Sbs>/Wasl<tm1Sbs> PMID:11584271
- Emg1 (EMG1 N1-specific pseudouridine methyltransferase): Emg1<tm1.1Btr>/Emg1<tm1.1Btr> PMID:25708872
- Map3k7 (mitogen-activated protein kinase kinase kinase 7): Map3k7<Gt(XB444)Byg>/Map3k7<Gt(XB444)Byg> PMID:16260493
- Abi1 (abl interactor 1): Abi1<tm1.2Lko>/Abi1<tm1.2Lko> PMID:21482783
- Itgb1 (integrin beta 1 (fibronectin receptor beta)): Itgb1<tm1Ehi>/Itgb1<tm1Ehi> PMID:11980921; Itgb1<tm2Son>/Itgb1<tm2Son> PMID:9553049
- Lats2 (large tumor suppressor 2): Lats2<tm1Raz>/Lats2<tm1Raz> PMID:15343267
- Cdh2 (cadherin 2): Cdh2<tm1Hyn>/Cdh2<tm1Hyn> PMID:9015265
- Phactr4 (phosphatase and actin regulator 4): Phactr4<humdy>/Phactr4<humdy> PMID:17609112
